Organism: Macaca mulatta
Source: Gene Ontology annotations
Aspect: molecular function
Evidence codes: IBA biological aspect of ancestor; IEA electronic annotation; ISS sequence or structural similarity

Genes annotated directly (4):
- CD4 (CD4 molecule): enables, IBA; IEA; ISS
- CD74 (CD74 molecule): enables, IEA
- MAMU-DMA: enables, IBA; IEA
- MAMU-DOA: enables, IEA; IBA

Genes annotated directly: enables, IBA (10):
MAMU-DPA, LOC114670534, B2M, A0A5F8AMA2, F7DKI0, A0A5F8AH81, MAMU-DRB1, A0A5F8ASX1, MAMU-DRA, Mamu-DPA1

GO term: MHC class II protein complex binding
Binding to a class II major histocompatibility complex.
Identifier: GO:0023026
Parent terms: is a MHC protein complex binding
Child terms with annotated genes: MHC class II protein binding, via antigen binding groove (1)
